Proto-oncogene c-Src (SRC)
Therapeutic Target Database, successful target

Gene: SRC
Synonyms: pp60c-src; Tyrosine kinase (pp60(src)); Src tyrosine kinase; SRC1; Proto-oncogene tyrosine-protein kinase Src; Pp60(src); P60-Src; C-src TK; C-Src
Class: Kinase
EC number: EC 2.7.10.2
Function: Participates in signaling pathways that control a diverse spectrum of biological activities including gene transcription, immune response, cell adhesion, cell cycle progression, apoptosis, migration, and transformation. Due to functional redundancy between members of the SRC kinase family, identification of the specific role of each SRC kinase is very difficult. SRC appears to be one of the primary kinases activated following engagement of receptors and plays a role in the activation of other protein tyrosine kinase (PTK) families. Receptor clustering or dimerization leads to recruitment of SRC to the receptor complexes where it phosphorylates the tyrosine residues within the receptor cytoplasmic domains. Plays an important role in the regulation of cytoskeletal organization through phosphorylation of specific substrates such as AFAP1. Phosphorylation of AFAP1 allows the SRC SH2 domain to bind AFAP1 and to localize to actin filaments. Cytoskeletal reorganization is also controlled through the phosphorylation of cortactin (CTTN). When cells adhere via focal adhesions to the extracellular matrix, signals are transmitted by integrins into the cell resulting in tyrosine phosphorylation of a number of focal adhesion proteins, including PTK2/FAK1 and paxillin (PXN). In addition to phosphorylating focal adhesion proteins, SRC is also active at the sites of cell-cell contact adherens junctions and phosphorylates substrates such as beta-catenin (CTNNB1), delta-catenin (CTNND1), and plakoglobin (JUP). Another type of cell-cell junction, the gap junction, is also a target for SRC, which phosphorylates connexin-43 (GJA1). SRC is implicated in regulation of pre-mRNA-processing and phosphorylates RNA-binding proteins such as KHDRBS1. Also plays a role in PDGF-mediated tyrosine phosphorylation of both STAT1 and STAT3, leading to increased DNA binding activity of these transcription factors. Involved in the RAS pathway through phosphorylation of RASA1 and RASGRF1. Plays a role in EGF-mediated calcium-activated chloride channel activation. Required for epidermal growth factor receptor (EGFR) internalization through phosphorylation of clathrin heavy chain (CLTC and CLTCL1) at 'Tyr-1477'. Involved in beta-arrestin (ARRB1 and ARRB2) desensitization through phosphorylation and activation of GRK2, leading to beta-arrestin phosphorylation and internalization. Has a critical role in the stimulation of the CDK20/MAPK3 mitogen-activated protein kinase cascade by epidermal growth factor. Might be involved not only in mediating the transduction of mitogenic signals at the level of the plasma membrane but also in controlling progression through the cell cycle via interaction with regulatory proteins in the nucleus. Plays an important role in osteoclastic bone resorption in conjunction with PTK2B/PYK2. Both the formation of a SRC-PTK2B/PYK2 complex and SRC kinase activity are necessary for this function. Recruited to activated integrins by PTK2B/PYK2, thereby phosphorylating CBL, which in turn induces the activation and recruitment of phosphatidylinositol 3-kinase to the cell membrane in a signaling pathway that is critical for osteoclast function. Promotes energy production in osteoclasts by activating mitochondrial cytochrome C oxidase. Phosphorylates DDR2 on tyrosine residues, thereby promoting its subsequent autophosphorylation. Phosphorylates RUNX3 and COX2 on tyrosine residues, TNK2 on 'Tyr-284' and CBL on 'Tyr-731'. Enhances DDX58/RIG-I-elicited antiviral signaling. Phosphorylates PDPK1 at 'Tyr-9', 'Tyr-373' and 'Tyr-376'. Phosphorylates BCAR1 at 'Tyr-128'. Phosphorylates CBLC at multiple tyrosine residues, phosphorylation at 'Tyr-341' activates CBLC E3 activity. Involved in anchorage-independent cell growth. Required for podosome formation. Non-receptor protein tyrosine kinase which is activated following engagement of many different classes of cellular receptors including immune response receptors, integrins and other adhesion receptors, receptor protein tyrosine kinases, G protein-coupled receptors as well as cytokine receptors.

Drugs by highest clinical status
Approved: Herbimycin A (inhibitor); Bosutinib (inhibitor); SKI-758 (inhibitor); Dasatinib (inhibitor)
Phase 3: AL3818 (inhibitor); KX-01 (inhibitor); CP-868596 (inhibitor); Masitinib (inhibitor)
Phase 2: Saracatinib (modulator)
Phase 1/2: TPX-0046
Phase 1: SUN-K0706 (inhibitor); KX2-361 (inhibitor); TPX-0022; PUR1800; ISIS-CRP (inhibitor)
Patented: Deuterated 3-cyanoquinoline derivative 1 (inhibitor); PMID28460551-Compound-6 (inhibitor); Aromatic bicyclic compound 6 (inhibitor); Aromatic bicyclic compound 3 (inhibitor); Aromatic bicyclic compound 4 (inhibitor); Aromatic bicyclic compound 5 (inhibitor); Aromatic bicyclic compound 1 (inhibitor); Aromatic bicyclic compound 2 (inhibitor); Pyridine derivative 18 (inhibitor)
Terminated: AP22408 (inhibitor); PD166285 (inhibitor)
Investigative: Ac-Cys-Ile-Tyr-Lys-Phe(4-Cl)-Tyr (inhibitor); Glu-Pro-Gln-F2Pmp-Glu-Glu-Ile-Pro-Ile-Tyr-Leu (inhibitor); BAS-4844343 (inhibitor); Y-c[D-Pen-(2')Nal-GSFC]KR-NH2 (inhibitor); RU90395 (inhibitor); RU78300 (inhibitor); RU82129 (inhibitor); Y-c[D-Pen-D-(2')Nal-GSFC]KR-NH2 (inhibitor); RU85053 (inhibitor); N6-Benzyl Adenosine-5'-Diphosphate (inhibitor); RU82197 (inhibitor); BMS-279700 (inhibitor); PD-174265 (inhibitor); Ac-Cys-Ile-Tyr-Lys-Phe(4-I)-Tyr (inhibitor); RU85493 (inhibitor); ISO24 (inhibitor); Glu-Pro-Gln-pTyr-Glu-Glu-Ile-Pro-Ile-Tyr-Leu (inhibitor); Ac-Cys-Ile-Tyr-Lys-Phe(4-NO2)-Phe(4-NO2) (inhibitor); CGP 77675 (inhibitor); PAS219 (inhibitor); 7-(naphthalen-2-yl)benzo[e][1,2,4]triazin-3-amine (inhibitor); Ac-Cys-Ile-Phe(4-NO2)-Lys-Phe(4-NO2)-Tyr (inhibitor); BAS-0338868 (inhibitor); Ac-Cys-Ile-Tyr-Lys-Phe(4-N3)-Tyr (inhibitor); Y-c[D-Pen-(2R,3R)-2-Me-(2')Nal-GSFC]KR-NH2 (inhibitor); RU79256 (inhibitor); PASBN (inhibitor); Ac-Cys-Ile-Phe(4-NO2)-Lys-Tyr-Tyr (inhibitor); RU78262 (inhibitor); Y-c[D-Pen-(2R,3S)-2-Me-(2')Nal-GSFC]KR-NH2 (inhibitor); CGP-62464 (inhibitor); RU78299 (inhibitor); SKS-927 (inhibitor); Ac-Cys-Ile-Tyr-Lys-Phe(4-NO2)-Tyr-Phe (inhibitor); 5,7-Diphenyl-7H-pyrrolo[2,3-d]pyrimidin-4-ol (inhibitor); BAS-450225 (inhibitor); Ac-Cys-Ile-cyclo[Phe-Lys]-Tyr-Tyr (inhibitor); RU81843 (inhibitor); RU84687 (inhibitor); Ac-Cys-Ile-Tyr-Lys-Tyr-Phe(4-NO2) (inhibitor); BAS-01047655 (inhibitor); RU78783 (inhibitor); CGP-191 (inhibitor); Cyclo[Ac-Cys-Ile-Tyr-Lys-Tyr-Tyr] (inhibitor); DPI59 (inhibitor); Ac-Cys-Ile-Tyr-Lys-Phe(4-CN)-Tyr (inhibitor); Cyclo[Ac-Cys-Ile-Tyr-Lys-Tyr-Phe] (inhibitor); 4-Chloro-5,7-diphenyl-7H-pyrrolo[2,3-d]pyrimidine (inhibitor); BAS-01047341 (inhibitor); 3-(3-aminobenzo[e][1,2,4]triazin-7-yl)phenol (inhibitor); Y-c[D-Pen-(2S,3R)-2-Me-(2')Nal-GSFC]KR-NH2 (inhibitor); RU83876 (inhibitor); 2-(4-CARCOXY-5-ISOPROPYLTHIAZOLYL)BENZOPIPERIDINE (inhibitor); RU78191 (inhibitor); N-Phenyl-5-phenylimidazo[1,5-a]pyrazin-8-amine (inhibitor); Phenylphosphate (inhibitor); RU82209 (inhibitor); Ac-Cys-Ile-Phe(4-NO2)-Lys-Tyr-Phe(4-NO2) (inhibitor); RU79073 (inhibitor); Oxalic Acid (inhibitor)
Investigative: RU79072 (inhibitor); Cyclo[Ac-Cys-Ile-Phe]-Lys-Tyr-Tyr (inhibitor); Y-c[D-Pen-(2S,3S)-2-Me-(2')Nal-GSFC]KR-NH2 (inhibitor); BAS-00387328 (inhibitor); BAS-00387347 (inhibitor); SBB007833 (inhibitor); BAS-00387275 (inhibitor); A-770041 (inhibitor); Y-c[D-Pen-(3,5-diI)Tyr-GSFC]KR-NH2 (inhibitor); BAS-00672722 (inhibitor); BAS-0338872 (inhibitor); Y-c[D-Pen-(3-I)Tyr-GSFC]KR-NH2 (inhibitor); BAS-09534324 (inhibitor); AP-24163 (inhibitor); AP-24226 (inhibitor); BAS-01373578 (inhibitor); N-(4-(phenylamino)quinazolin-6-yl)acrylamide; Phosphonotyrosine (inhibitor); WH-4-023 (inhibitor); A-420983 (inhibitor); K00244 (inhibitor); PD173074 (inhibitor); Cysteine Sulfenic Acid (inhibitor); SU 6656 (inhibitor); NM-PP1 (inhibitor); PD-0179483 (inhibitor); PD-0173952 (inhibitor); NG-25 (inhibitor); PD-0173958 (inhibitor); PD-0173955 (inhibitor); JNJ-10198409 (inhibitor); PMID15546730C2 (inhibitor); HKI-9924129 (inhibitor); PD-0173956 (inhibitor); TG-100435 (inhibitor); PD-0166326 (inhibitor); PP121 (inhibitor); PMID22765894C8h (inhibitor)
